CTD Gene-Disease Associations
Organism: Homo sapiens
Source: Harmonizome
Disease-gene interactions from manually curated literature

Spherocytosis, Hereditary: SLC4A1, DHODH, SPTB, CAD, UMPS
Femoral Fractures: BMP7
Achondrogenesis type 1A: TRIP11
Major Affective Disorder 7: XBP1
PHOTOPAROXYSMAL RESPONSE 1: PPR1
Metaphyseal chondrodysplasia Schmid type: COL10A1
Fundus Dystrophy, Pseudoinflammatory, Of Sorsby: TIMP3
MYOPATHY, CENTRONUCLEAR, 1: MYF6, DNM2, MTMR14
Ehlers-Danlos syndrome, progeroid form: B4GALT7
Tooth Agenesis, Selective, 6: LTBP3
Peeling Skin Syndrome: TGM5
  NT MGI. (Human Disease Ontology, DOID_0060283)
Telangiectasia, Hereditary Hemorrhagic: ENG, ACVRL1
Leigh syndrome , French Canadian type: SURF1, LRPPRC
  Saguenay-Lac-St. Jean (SLSJ) type congenital lactic acidosis, a French Canadian form of Leigh syndrome (see this term), is a mitochondrial disease characterized by chronic metabolic acidosis, hypotonia, facial dysmorphism and delayed development. (Orphanet Rare Disease Ontology, Orphanet_70472)
Ocular Albinism type 1: GPR143
  X-linked recessive ocular albinism (XLOA) is a rare disorder characterized by ocular hypopigmentation, foveal hypoplasia, nystagmus, photodysphoria, and reduced visual acuity in males. (Orphanet Rare Disease Ontology, Orphanet_54)
Muscular Dystrophy, Limb-Girdle, Type 1C: CAV3
Corpus callosum agenesis neuronopathy: SLC12A6
Facial Asymmetry: ZIC3
  An abnormal difference between the left and right sides of the face. (Human Phenotype Ontology, HP_0000324)
Tomaculous neuropathy: PMP22
  Hereditary neuropathy with liability to pressure palsies (HNPP) is an inherited peripheral nerve disorder characterized by recurrent mononeuropathy usually triggered by minor physical activities. (Orphanet Rare Disease Ontology, Orphanet_640)
Pyloric Atresia: ITGB4
MUSCULAR DYSTROPHY-DYSTROGLYCANOPATHY (LIMB-GIRDLE), TYPE C, 3: POMGNT1
Hypophosphatemic Rickets with Hypercalciuria, Hereditary: SLC34A3
Cryopyrin-Associated Periodic Syndromes: MME, NLRP3
Toenail Dystrophy, Isolated: COL7A1
Dry Eye Syndromes: TGM1, TGFB1
  disease cluster belonging to disease group unknown (Genetic Association Database)
Dermatitis, Atopic, 4: SOCS3
Major Affective Disorder 8: MAFD8
Reticular dysgenesis: AK2
  A severe combined immunodeficiency that is the most severe form of SCID and is caused by mutations in the gene encoding mitochondrial adenylate kinase 2. It is characterized by congenital agranulocytosis, lymphopenia, and lymphoid and thymic hypoplasia with absent cellular and humoral immunity functions. (Human Disease Ontology, DOID_0060020)
Frontotemporal Dementia: MAPT, CHMP2B, PSEN1, GRN
  A basal ganglia disease characterized by progressive neuronal loss predominantly involving the frontal and/or temporal lobes of the brain resulting in a gradual and progressive decline in behavior or language. (Human Disease Ontology, DOID_9255)
Melanoma astrocytoma syndrome: CDKN2A
Paroxysmal Extreme Pain Disorder: SCN9A
